Organism: Rattus norvegicus
Source: TFLink, small- and large-scale evidence (part 1 of 2)

Targets (5683):
Adarb1, Vrk1, Cops2, Vps51, Coq5, Commd7, Jakmip2, Rpl32, Rps6ka5, Fech, Gpn1, Necap2, Tmem147, Pcm1, Anks1a, Eif3d, Usp16, Gga2, Tspoap1, Hcfc2, Hnrnpu, Utp25, Sharpin, Srp19, Rps24,
Emx1, Tsacc, Sf3b2, Hexim1, Spata33, Taok2, Tspan3, Sp1, Sf3b4, Hdhd2, Ranbp2, Eif3b, Tceal9, Fbll1, Flna, Ndufa10, Adam19, Tcea1, Tbp, Pdhx, Cog2, Casd1, Slc33a1, Bbs10, Ppp2r3c,
Agrn, Pdcl3, Zfp696, Mdh2, LOC102555635, Kcnab3, Entr1, Atxn7l3b, Uqcrq, Odf2l, C19h1orf198, Tnip1, Efnb1, Emc8, Dek, Mycn, Pithd1, Polr2f, Zfp593, Rpl15, Ash2l, Acbd4, Fgfr3, Maco1, Hsd17b12,
Pi4kb, Tab1, Shd, Rnf187, Fahd2a, Vps13a, Fadd, Khdrbs1, Msh5, Slc50a1, Fan1, Lamp1, Ddx49, Mfap3, Acaa2, Eri1, Faf2, Adprs, Hnrnpll, Haus6, Wasl, Slc25a39, Lrriq3, Ehd3, Atp2a2,
Fam120b, Mvk, Lrch4, Pofut1, Dok5, Prdm9, Mzt1, Gfpt2, Coq8b, Ints8, Brox, Adgrv1, Pgm2, Tubgcp3, Sdc1, Ranbp6, Srpk2, Zfp382, Sar1b, Rfx1, Dld, R3hdm1, Rtn3, Camsap3, Mfsd4b,
Pdpk1, Nsl1, Trmu, Pex6, U2surp, Polr1a, Sec11a, Mfge8, Haus3, Tomm20, Cdc27, Megf9, Stx1b, Pick1, Diaph1, Zxdc, Ttk, Pard6b, Als2, Mlycd, Cisd2, Ing2, Rbm26, Insig2, Cct6b,
Lrrc8c, Nkiras2, Mtpn, Psmd12, Slc2a8, Pnisr, Arfgap1, Tcaim, Ndufb10, Ubtd1, Ppa1, Med27, Alkbh4, Akr1e2, Pnrc2, Gga3, Rcn2, Cdin1, Yars2, Nicol1, Ppie, Rbm10, Tanc1, Tigd5, Smg9,
Tcf4, Mcmbp, Sf1, Luc7l2, Nfxl1, Pfdn5, Dedd2, Chd2, Cwf19l1, Amer1, Pfn1, Mmd, Stk38, Dph3, Cnep1r1, Eml5, Letm1, Irf2bp2, Ndufv1, Tp53bp2, Mapkapk5, Tp53bp1, Ndufaf2, Mki67, Taf11,
Ncor1, Rpap2, Arx, Nf2, Acad10, Ankle1, Phlpp2, Spag7, Arl14ep, Fam32a, Ybey, Lmnb1, Plxnc1, Zwint, Llgl1, Pdp2, Atcay, Prmt9, Mcoln1, Polr2d, Zscan12, Uso1, Dcakd, Itm2b, Sfxn4,
Dpf2, Mtif3, Ndn, Slc35e2b, Smc4, Emc1, Efcab11, Mark3, Otub1, Slc25a11, Rmdn1, Mark1, Rars2, Sox9, Ftsj3, Sirt6, Bora, Fem1b, Jmjd7, Mecr, Secisbp2l, Cdc23, Xpnpep3, Crnkl1, Gpm6b,
Pcgf3, H1f1, Phyhipl, Mad2l1, Kctd5, Cln8, Hspe1, Arih1, Ndufb7, Fxr2, Rrp1b, Pcmtd2, Rps6ka3, Ascc3, Pard6a, Fip1l1, Uhmk1, Stmn3, Zfp954, Pdss1, Psma6, Sat1, Smpd3, Naa10, Ndufa5,
Ncoa7, Pdf, Sntb2, Sec63, St3gal5, Gtpbp3, Rbx1, Rbm28, Ahsa1, Cbarp, Ubr3, Fbxo22, Slc1a4, Slc4a2, Cpne3, Tmed5, Hook2, Pten, Rpl23, Edc4, Epc2, Ccny, Dnaaf1, Pex11b, Azin2,
Jrk, Mrps12, Kdm1b, Gli3, Slc39a7, Fam53a, Smim19, Rab14, Clptm1l, Pi4ka, Eif3a, Bad, Cct4, Tnfrsf19, Brsk1, Adgra3, Insr, Bub1, Notch1, Trip11, Cdpf1, Brk1, Ogt, Wdhd1, Rnf169,
Usf2, Rabgap1l, Rnd3, Moap1, Nrbp1, Foxg1, Ap1m1, Tmeff2, Klc1, Atp5mf, Nipsnap3b, Zfp212, Klhl10, Lrrc4b, Ankrd52, Flvcr1, Tspan13, Sh3glb1, Timm50, Cyc1, Blm, Exoc6b, Rheb, Ccnk, Gdap2,
Adat1, Fyn, Nsrp1, Grpel2, Prpf19, Sc5d, Nudc, Fcf1, Ccdc78, Armh1, Hpf1, Gpatch2, Ttc1, Klhl15, Noc4l, Trappc6a, Rad23b, Rfc2, Bax, Lrig3, Agpat5, Grina, Plekhj1, Tada1, Fdxacb1,
Pvr, Uqcrfs1, Laptm4a, Dusp19, Serpini1, Rsrc2, Acbd6, Atl2, B4galt7, Sav1, Nabp1, H1f4, Flcn, Zkscan3, Upf1, Pank4, Ier5l, Snrnp25, Gon4l, Ddias, Pcyox1l, Cox6c, Foxm1, Slc38a7, Ptdss1,
Lemd3, Pkn2, Arl8a, Fhl4, Cutc, Morf4l1, Hist1h2ac, Gadd45g, Elovl4, Mydgf, Errfi1, Prdm15, Gtpbp2, Mindy3, Smg7, Rpl5, Dnm1l, Cttnbp2nl, Mtrr, Nthl1, Flywch1, Ugdh, Inip, Mrpl46, Gabarapl1,
Pecr, Zfp13, Arrdc3, Alkbh5, Qng1, Leng1, Fam227b, Lmf1, Pnpt1, Scube3, Cdc37l1, Actr5, Sos1, Urb1, Rab5c, Rexo2, Sun2, Ect2, Ppp2r1a, Desi2, Ralgapa2, Ttc19, Hsf1, Mtif2, Dnajc28,
Mafg, Timm17a, Bltp3b, Pomt2, Anapc11, Cabyr, Gapdh, Slc4a1ap, Rpl12, Usp28, Celsr3, Rbbp8, Tmsb15b2, Gosr1, Vps26a, Adcy6, Vps35, Mybl1, Ankrd10, Mrps6, Faap24, Sgcb, Dgat1, Pura, Washc3,
Rbm42, Mllt11, Gid4, Agbl3, Ddx20, Erlin1, Hyi, Nptn, Slc20a2, Kat8, Nup50, Hacd2, Gdap1, Polk, Cdc42se2-ps1, Serf2, Pacc1, Parp6, Cnih4, Pgam1, Mrpl48, Epn1, Kifc2, Itpkc, Anp32e,
Suclg2, Tsr1, Agap3, Cdc26, Apip, Lman2l, Tbc1d12, Hspa2, Zfp36l1, Yes1, Rpgrip1l, Tedc2, Alad, Ipmk, Mrpl27, Primpol, Ggps1, Ccdc191, Pnma1, Ywhae, Trim35, Fitm2, Heatr3, Cenpw, Rbm7,
Ap2s1, Lhfpl4, Ncdn, Ttc21b, Sco1, Dlg1, Trim67, Slc39a1, Map1lc3b, Nacc2, Tp53rka, Wrap53, U2af1, Cdk2, Bcl2l11, Man1b1, Ppp2r2b, Retsat, Rad52, Eid2b, Utp20, Cks1b, Fancg, Sltm, Coq2,
Lrpprc, Nap1l4, Suz12, Sdf2l1, Gfpt1, Opa3, Prkab2, Mthfd2l, Glul, Dnai1, Ubn2, Lamc1, Yipf5, Fam13c, Ppil2, Edrf1, App, Casc3, Xrra1, Gna12, Hspa8, Atad3a, Ndufb2, Psmb3, Psmb1,
Psmg3, Hint2, Sec23ip, Eif4a3, Ccdc117, Gpr19, Ilrun, Tubgcp6, Cenpo, Pcf11, Cep55, Ss18, Zbtb46, Arl6ip5, Gen1, Nudt13, Me2, Snrnp70, Atg16l1, Nampt, Kdm2a, Saxo6, Setd5, Tmem185a, Cdkn1c,
Irak4, Ginm1, Zc3h18, Cct3, Snrnp27, Klhl7, Panx1, Zfp322a, Nelfcd, Hnrnpa0, Vat1, Lzts2, Acer3, Tesk1, Arl5a, Dclre1b, Shld2, Myl6, Msantd4, Zfp358, Gcfc2, Btbd1, Tmub2, Jrkl, Rhoq,
Gdpd1, Csnk2b, Aimp2, Rrm2, Pias3, Ccnd1, Ercc5, Ncaph2, Ssrp1, Borcs6, Mrpl19, Hus1, Ube2v2, Zfp706, Top3a, Gria2, Cstf3, Arhgef37, Thtpa, Mex3a, Nup85, Tubb4a, Nfatc3, Proser3, Ddx59,
Txndc5, Coasy, Micu3, Dock7, Atxn7l1, Spef1, Trim17, Sbno1, Phf5a, Ogdh, Igsf9, Wdr43, Plgrkt, Hsp90b1, Fnbp4, Ndufs3, Alg10, Mark2, Ssna1, Cdk9, Qrich1, Exog, Trappc13, Man2a2, Mtch2,
Sdcbp, Ddx54, Acap2, Eif2b4, Psmb6, Pcbp3, Fkbp7, Pomk, Cops7a, Nek1, Med1, Ggnbp2, Dnal4, Mau2, Pmel, Fbxo5, Vps50, Slc35b4, Snapc1, Arl6ip6, Kif5a, Sdr39u1, Frmd6, Exosc1, Prr14l,
Noa1, Mrtfa, Fbxo21, Slc3a2, Arl13b, Fbxo9, Rdh14, Tmem201, Morc3, Arhgef12, Papolg, Son, Yju2b, Kars1, Pals2, Taf6l, Cyp4f17, Tmem209, Stip1, Dpp9, Ddx28, Polb, Slc31a1, Steep1, Ttpal,
Mrpl40, Plbd2, Khdrbs2, Zfp157, Mrps26, Sptan1, Cdc42, Pgrmc2, Pot1, Afg2a, Mtor, Dmac2l, Rnf34, Ppm1d, H2bc3, Mllt1, Herpud1, Swi5, Wdr20, Retreg3, Xpo6, Wdr24, Pex16, Mcm10, Mfap2,
Sec13, Snurf, Rnf2, Dynlrb1, Ip6k2, Rps15a, Dnajc7, Lin7c, Klhl20, Ptbp1, Dll1, Mapk8ip3, Kdm4a, Wrap73, Dnttip2, Snap29, Eif4a2, Apbb3, Bnip2, Lyrm7, Purb, Ndufa3, Ap3s1, Dnph1, Dync1li2,
Pced1a, Mia2, Cdip1, Pex14, Emc2, Ezh2, Gtf2a2, Pdia6, 2510039O18Rikl, Eif3m, Sh3yl1, Glis2, Kit, Acad9, Rnaseh2c, Hspb6, Uqcc3, Mcee, Arpc4, Cln6, Mxd3, Plppr3, Ppil4, Pomgnt1, Rab30,
Tmem44, Stk40, Zfp655, Znhit3, Bzw2, Dcaf6, Lasp1, Zbtb48, Srgap2, Bcl6, Slc25a26, Rundc3a, Dpy19l3, Caap1, Ebp, Letm2, Mrpl58, Ttc14, Rbm27, Eef2, Naif1, Trip6, Cep76, Cdk2ap1, Babam2,
Abhd17b, Eef1akmt2, Adamts7, Noc2l, Gle1, Tmsb10, Slf2, B630019K06Rikl, Wdr44, Rnf5, Rasa2, Gpr180, Nudt6, Saa4, Ptpn1, Atp7a, Ccnjl, Tmcc2, Zfp90, Ppp3r1, Unc119, Zdhhc16, Ddx52, Rpl18a, Pdxdc1,
Relt, Cdc42ep4, Nsmce2, Tex14, Desi1, Ifrd1, Ppm1b, Nanp, Psma3, Fbxo42, Rps6ka1, Ndufv3, Uqcc6, Fgfr1op2, Hirip3, Telo2, Akap13, Strn3, Bcl7a, Psap, Coq3, Adat2, Dnajb9, Commd6, Tdrkh,
Dnai4, Rbbp6, Dync2i1, Wdr37, Amacr, Cacfd1, Tsc22d2, Kiaa0319l, Mcm8, Vasp, Gpsm2, H1f10, Mrpl32, Apold1, Sh2b1, Top1mt, Ccnf, Dmrta1, Asf1a, Kif15, Atm, Ankib1, Rnf123, Cep72, Cibar1,
Alg5, Ppp1r15a, Eif3g, Ago1, Ptges3, Tmem185b, Sema4b, Tmem135, Slc33a2, Nfrkb, Fbh1, Ankrd37, Eid1, Akirin2, Mob4, Ppp1ca, Tmem107, Cab39, Tubgcp4, Cpsf7, Cisd1, Zfp764, Sdha, Trip13, Pex3,
Ergic3, Lrif1, Nop14, Immt, Zbtb26, Lbh, Apmap, Ddit4, Traf2, Phf14, Nuak2, Hnrnpul1, Hcfc1r1, Gtf3c2, Csgalnact2, Hbp1, Magoh, Lgr4, Abcc10, Nsfl1c, Nupr2, Parn, Zc3h6, Trim45, Eif2a,
F3, Nucb2, Map3k11, Spryd7, Mto1, Sirt5, Acot7, Sema7a, Nt5c3b, Dnajc5, Ppp6r3, Lcmt2, Cox15, Vhl, Myo9a, Wdr75, Ksr1, C5h1orf174, Rhbdl3, Neu3, Rnf19a, Prdm2, Zmym6, Susd6, Dexi,
Glmn, Zkscan5, Atp9b, Med24, Rufy1, Polh, Mcur1, Kin, Sympk, Tada2a, Rab3gap2, Ykt6, Zmym4, Dip2b, Rab11fip4, Bcl2l1, Timp2, Tmem208, Ccl27, Snn, Tm9sf1, Coq7, Setd2, Mtbp, Afg2b,
Rhog, Usp11, Siral2, Ccdc32, Itgb1, Csnk1g2, Tmem254, Gnl1, Srsf6, Clic4, Snu13, Cep19, Ncoa5, Sass6, Zfp24, Leprotl1, Ppp1r18, Vps52, Dpysl3, Bod1l1, Sorbs2, Micos10, Cd81, Mier1, Lsm8,
Hist1h2bq, Rad23a, Itfg1, Cage1, Cdadc1, Ube2d3, Rngtt, Cnot8, Dym, Rrm1, Glud1, Pfkfb2, Ywhab, Gmnn, Rp2, Chst10, Crocc, Msmo1, Rps3, Sf3b5, Gps2, Wdr7, Snx13, Fignl1, Cnot4,
Ift38, Suv39h1, Lzts1, Rab28, Mpv17, Dapk3, Recql4, Dcph1, Mtmr3, Mtfr2, Ulk3, Atg4b, Trim37, Zc3h11a, Cmtr1, Fam120a, Vps9d1, Epc1, Aldh16a1, Lrwd1, Hexa, Twnk, Pdcd4, Acss2, Fam241a,
Ilkap, Rpp30, Inafm1, Api5, Ciz1, Jam3, Pop7, Fbxl6, B3gat3, Stn1, Mapt, Gli2, Siah2, Snx6, Pdcd2, Slc45a1, Zfand4, Dguok, Rnft2, Whamm, Ddx19a, Ddx41, Luc7l1, Scyl1, Bicd2,
Appbp2, Mat2a, Tmem47, Fggy, Rpf1, Gins4, Cenpc, Zbtb22, Rpl17, Plpp3, Supt7l, Cdc73, Rassf7, Spg7, Cpox, Vamp1, Wdr83, Tubb3, Tmed4, Hsd17b7, Dennd11, Rtel1, Eif1ax, Cds2, Eipr1,
Atp5me, Hdip1, Oxsr1, Timm8b, Wdr36, Limd2, Dyrk1b, Fcho2, Gramd4, Msl2, Ik, Hist3h2ba, Wdr3, Cltc, Crk, Emc4, Med11, Polr3gl, Hm13, Ddx17, Umps, Snx17, Calm1, Marchf2, Prelid3a,
Rps21, Cenpv, Fbln2, Ska3, Cirbp, Thap3, Cbx2, Grk4, Ift56, Ciao1, Nup155, Pttg1, Guk1, Rrm2b, Rundc1, F8a1, Vash1, Trim11, Rnf31, Ugp2, Retreg2, Zyx, Dph1, Uba1, Tsr3,
Marchf7, Ubox5, Nr1h2, C10h16orf90, Hip1, Cimip6, Ccdc127, Zfc3h1, C19h19orf53, Dynlt1, Cblb, Tmed3, Trim32, Rbm38, Pnma8b, Pak2, Igf2r, Nectin2, Rnf185, Sod1, Vamp3, Emc3, Samm50, Dlat, Sec11c,
Vps35l, Mipol1, Dnajc24, Hmbs, Acox1, Pms2, Ptdss2, Rps12, Ttc9c, Lats1, Tram2, Rxrb, Psmd3, Tcf25, Gtf2h1, Ndufa6, Cep85l, Unc45a, Morn4, 2700097O09Rikl, Dnajc18, Sqle, Pcdh7, Ubl3, Med21,
Fam76b, Ube2z, Psmb7, Rgma, Limk2, Pde7a, Septin6, Bmerb1, Mzt2, Tube1, Naa60, Snrpa, Tas1r1, Kctd18, Cdr2, Mpdu1, Cmtm6, Pelo, Dctn3, Paqr3, Nfyb, Gpank1, Arfip2, Pigu, Crls1,
Fbxl20, Bola3, C4h2orf68, Styx, Pdcd6ip, Cert1, Daxx, Wdr12, Anp32a, Pogz, Hspa5, Habp4, Capza2, Ttc16, Ehd1, Amdhd2, Gale, Grhpr, Trmt6, Clstn1, Cant1, Gdap1l1, Rnf149, Vdac3, Csrp2,
Sord, T2, Sp9, Eif1b, Usp30, Mtmr7, Elp6, Ddx6, Bloc1s6, Ywhaz, Noc3l, Ints9, H2ac20, Cog3, Rps6kc1, Ndufs2, Mrpl38, Mccc1, Rsrp1, Fuz, Mknk1, Atp6v1b2, LOC362863, Trpt1, Tmed1,
Yap1, Erh, Serac1, Peli1, Nipa2, Pou2f1, Lyset, Ipo4, Ccdc184, Zcchc3, Cdnf, Trappc11, Cep120, Rpl29, Igfbp4, Arih2, Sf3a1, Acyp1, Mapk1ip1l, Taf1c, Pclo, Nufip1, Actg1, Gosr2, Tspyl1,
Ppp3ca, Vps18, Tfip11, Tomm22, Ift43, Sack1h, Dact3, Ppp2r2d, Aip, Hmgn2-ps4, Limd1, Usp14, Dennd2b, Usp36, Mcm3ap, Fancc, Zfp672, Gas1, Lrrc8a, Tbcc, Mettl14, Scarb2, Zfp638, Phc3, Dclk1,
Cse1l, Togaram1, Hnrnpm, Ints15, Uspl1, Pi4k2b, Amn1, Zfp213, Agfg1, Znf431l4, Arhgap11a, Krcc1, Asph, Mef2d, Tomm40, Shcbp1, Ldhb, Jpt2, Coro1b, Ints11, Fdps, Mrps23, Dzip1l, Uqcr11, Psme3,
Rac1, Cdk5rap1, Psmg2, Msi1, Ern1, Mrpl13, Tob2, Parp1, Gucy1a2, Timm10b, Lman1, C1h11orf58, Lrrc47, Scamp3, Hsd17b8, Lypla1, Pabir1, Mrm3, Cst3, Plrg1, Cd63, Xpo1, Spc25, Intu, Oip5,
Rbbp7, Cfap69, Slc49a4, Rab35, Supt5h, Limk1, Cep89, Dlst, Map7d1, Eef1g, Pts, Ccdc157, Smim12, Prpf18, Lmbrd1, Paqr4, Chrna7, Aup1, Rbm45, Rps10, Snupn, Bcat1, Acat1, Nxt1, Pdcd6,
Tln1, Cd2ap, Tpgs2, Tsnaxip1, Zfp105, Por, Myo19, Alas1, Fez1, Uhrf2, Zbtb11, Kmt2e, Polr2m, Maml1, Aff4, Dennd6a, B4galt3, Tmem134, Pofut2, Jtb, Adsl, Med18, Maged1, Zscan26, Nmt2,
Tmem132a, Slc30a6, Pno1, Csnk1a1, Eapp, Rab3c, Ap3b1, Ppp1r15b, Chek1, LOC100912365, Rnaseh2b, Chordc1, Cadm3, Bud31, Cpe, Plk2, Nup153, Nup37, Dlx1, Mtfmt, Usp46, Zfp143, Ago3, Ssu72, Washc2c,
Megf8, Bbs4, Zkscan2, Sesn1, Nudt3, Slc7a6os, Exosc8, Oxsm, Meaf6, Gadd45a, Kmt5c, Hnrnph1, Gltp, Bag6, D2hgdh, Crebl2, Tmem203, Ophn1, Polq, Ascl1, Slirp, Arhgap39, Selenos, Lztr1, Rpl36,
Hp1bp3, Syngap1, Tm9sf4, Mrpl33, Ldlr, C8h11orf71, Zfp771, Gpr137b, H2az2, Tbc1d32, Chpf2, Cdca7, Fbxw9, Sv2a, Cnot11, Ilf3, Tgfbrap1, Trap1, Ppp1r2l1, Sp2, Plaa, Adi1, Dnajc12, Wdr1, Tvp23b,
Pabpc4, Gls, Sf3b1, Csrnp3, Tanc2, Rcan3, Zfp507, Mapk8, Prr11, Cep57, Lsm14a, Rcor3, Nup98, Clcn7, Tfpt, Arl1, Park7, Qpctl, Armc7, Dhcr24, Pdxp, Gtse1, Smarcc1, Prkra, Lrrc1,
Haus8, Stmn1, Gxylt1, Cfap43, Klhl11, Tbc1d14, Coa4, Nufip2, Malsu1, Reck, Deaf1, Dbi, Srp54a, Slmap, Utp3, Snx18, Ccdc120, Cmpk1, Psmd6, Fam124a, Vps16, Khk, Shc1, Slc25a40, Mrpl1,
Med29, Taf9b, Mef2a, Rgp1, Mrps17, Ndufb3, Mrps9, Tbcel, Tgds, Rnf6, Ublcp1, Rpl9, Cep68, Anapc10, Arl5b, Rpl28, Prpf31, Paxbp1, Spidr, Nosip, Mrps11, Chchd1, Syf2, Marchf5, Samd15,
Phb1, Nup43, Sipa1l2, Arhgap17, Traf6, Ap1ar, Tmbim6, Fbxl19, Uqcrc1, Hnrnpl, Trim59, Gpr155, Akap8l, Ist1, Mlh3, Apex1, Cdc50a, Nolc1, Nsun5, Nat9, Rangrf, Lrrc59, Zfp202, Iqch, Dcaf10,
Prorsd1, Nars2, Sec23a, Orc4, Mrps31, Tnrc6a, Hnrnpa3, Trappc5, Smad1, Wbp2, Arpp19, Zer1, Virma, Ndufb4, Tssk6, Nhlh1, Aars1, Znrf2, Ctsa, Stxbp4, Ptov1, Zswim7, Bnip3, Bltp3a, Glod4,
Rnf13, Ube2a, Gemin4, Pom121, Fance, Iqcc, Mrps27, Helb, Pisd, Pip5k1a, Ckap4, Klhdc10, Srp9, Dnpep, Rab39a, Kif18a, Ube2v1l1, Tmed10, B4galt4, Tpst2, Ldb1, Aptx, Rhbdd1, Tcof1, Ccdc61,
Efnb2, Acly, Ccpg1, Rab33a, Tmem98, Uros, Bckdk, Dxo, LOC100363782, Frs2, Pam16, Cand1, Wdr83os, Npc2, Nacc1, P3h1, Cbln3, Tmem145, Pex2, Lmbr1l, Cacng7, Homer1, Chst2, Cep295, Znhit1,
Synj1, Rnf114, Cnbp, Sugp1, Ddx24, Ndufa12, Dlg3, Rnf44, Dusp1, Apex2, Fam8a1, Zmynd12, Cpt1c, Ubc, Syt11, Mrpl41, Cnih1, Tjap1, Ccdc8, Crot, Spopl, Ppp2r3b, Polr3h, Ampd2, Ift20,
Mbip, Rpl35, Mre11, Cflar, Odc1, Nek9, Fam133b, Marcksl1, Zmiz1, Arpc1a, Mms22l, Bri3bp, Psme2, Ube2h, Fzd3, Wdr19, Gtf3c3, Vma12, Pkn1, Ccdc15, Yae1, Mms19, Nsd1, Gskip, Tcta,
Ppip5k1, Elavl1, Ncoa4, Eefsec, Usp10, Prps1l3, Ifnar1, Gsk3a, Tmed9, Zfp688, Znf768, Cdk11b, Arrb2, Nadk2, Ylpm1, Dmwd, Ppp1r12a, Ermp1, Srsf7, Tgoln2, Vps53, Eif3i, Ap3m1, Abhd17a, Zfp280d,
Tle3, Eif2b1, Cryzl1, Pcsk5, Cbx3, Slc25a36, Czib, Mrto4, Dync2li1, Sec16a, Hipk1, Rpusd1, Dcaf5, Rab11a, Eloa, Galnt11, Tasp1, Diablo, Pgm3, Birc6, Ccdc34, Efr3a, Brcc3, Slc6a8, Ndel1,
Ndufb9, Tcea2, Aagab, Abhd16a, Htra2, Med20, Atg4d, Ambra1, Golph3, Arhgef2, Gria4, Mrpl55, Mlh1, Fbxo3, Harbi1, Slc37a3, Rtf1, Eaf2, Bloc1s5, Tmem242, Map3k10, Fbf1, Brf2, Dhdh, Mrnip,
Brme1, Saxo2, Cd164, Mtss1, Slc35f5, Cenpf, Dctn2, Fabp7, Atp2b1, Cnnm1, Zmat1, Ccdc174, Psmc1, Fam161a, Hyou1, Eif3e, Myo18a, Zfr, Ddx46, C4h2orf42, Zup1, Tacc2, Hps5, Cntfr, Mnat1,
Rpp21, Drg1, Dmtf1, Zscan21, Mylip, Fam168a, Ccdc93, Ccdc25, Tspan2, Pet100, Hnrnpr, Pigh, Dpp8, Ric8b, Tpm3, Rpl22l1, Ak3, Ndufc1, Usp20, Zdhhc9, Polg, Eri3, Styxl1, Golim4, Lamtor1,
Pcyt2, Snrk, Nup107, Zfand1, Cux1, Ogg1, Birc5, Tmem41b, Zswim5, Dpysl2, Mrpl22, Mkln1, Tmem50a, Kif5c, Pdk1, Mageh1, Bcl11a, Prpf6, Kxd1, Kctd9, Rpl27a, Pan3, Smim29, Banp, Tbc1d5,
Gsk3b, Ccnc, Aplp1, Ccdc97, Etfdh, Tax1bp1, Pde3b, Nucleolin, Mrpl16, Srsf2, Gabbr1, Nr2e1, Phkb, Pals1, Gphra, Hdac11, Cgrrf1, Cers6, Rpa2, Cox10, Ccdc136, Chtf8, Morn1, Exoc5, Ypel5,
Preb, Hibch, Pin4, Papola, Ddi2, Bloc1s4, Herc1, Porcn, Epn2, Arfgap2, Npat, Swap70, Pus10, Zdhhc12, Cog4, Smdt1, Map1a, Adpgk, Lonrf1, Saraf, Itpr1, Tango6, Bop1, Ube3a, Pphln1,
Ywhah, Septin10, Eif4ebp1, Ppan, Ccdc112, Washc4, Crebrf, Rpl13a, Dusp6, Pex11g, Cdc7, Scrib, Rassf1, Mxd1, Tpd52l2, Naa15, Pank3, Tsga10, Cd24, Ctsl, Nrdc, Rpl19, Npdc1, Clk2, Stk11ip,
Tm2d2, Nudt22, Cep20, Smap2, Top2a, Atp5f1d, Zc3h14, Gemin5, Atg12, Fam162a, Atl1, Bcat2, Bmpr2, Mfap1a, Lmo4, Mcat, Sirt4, Lratd1, Xylt2, Cited2, Gopc, Yrdc, Smpd1, Tnpo3, Smg5,
Gpn2, Lrp12, Epb41l1, Zfp512b, Cramp1, Ift27, Wnk1, Rap2a, Adamts5, Mark4, Tm2d3, Agpat4, Bola1, Ddx50, Sub1, Timmdc1, Bloc1s2, Sumo3, Rmnd5a, Zfp414, Bscl2, Stard6, Dbil5, Ckap2l, Fam220a,
Cip2a, Midn, Zfp248, Ino80e, Rps16, Gemin7, Lig3, Cep95, Tet3, Map3k2, Polr2j, Ncln, Zbtb7a, Cxhxorf38, Tmem38a, Zc2hc1a, Scaf4, Gatad1, Prkci, Sphk2, Izumo4, Ddx39b, Zbtb24, Mgat4b, Cul7,
Vps4b, Msh2, Ptpn12, Hars1, Gstcd, Hectd1, Zfp865, Ier3, Lhx2, Tmtc3, Ddr1, Ccnyl1, Pdrg1, Acat2, Senp7, Mrpl39, Ext2, Armcx6, Nnt, Txndc11, Ctns, Zfyve19, Pcdh18, Afg3l1, Ppp2r1b,
Zdhhc6, Myc, Wdr90, Psmd5, Rnf26, Azi2, Wdr70, Scand1, Tmem131l, Fbxw4, Ift88, Det1, Psma2, Nop10, Rpl7l1, Pfkfb4, Glb1l, Cep78, Clk1, Rsf1, Btd, Tbl2, Lmtk2, Babam1, 9030612E09Rikl,
Pop4, Ubxn4, Tex22, Fxyd6, Sos2, Znhit2, Ing4, Raver1, Zfp41, C5h1orf50, Ndufa9, Ubac2, Tesk2, Tbc1d30, Gpatch2l, Ddb1, Bms1, Cand2, Fam13b, Sar1a, Ndfip1, Dars1, Rpap3, Senp2, Plpp1,
Isca2, Nat10, Mast3, Lars1, Slc12a2, Tmem143, Dgcr8, Fam110b, Eif2ak2, Dcaf12, Map4, Exosc10, Gpt2, Iqcb1, Mon2, Ssr1, Ggt7, Mknk2, Edem3, Dpysl5, Cbx8, Rlf, Ccser2, Ocel1, Abcd2,
Rpsa, Ska2, Mrps14, Scg5, Abca2, Odad3, Pcyt1a, Ints2, Slc71a2, Ints14, Tgif2, G3bp1, Abca3, Wars2, Ppfibp1, Slc43a2, Pcdh8, Btf3, Impact, Cuedc2, Arfgef2, Ncstn, Hmox2, Ppdpf, Fibp,
Dpy19l4, Slc25a5, C3h11orf91, Rasl11a, Mn1, Akap11, Fem1c, Zc3h15, Eloc, Ppt2, Aktip, Arhgap5, Zfp180, Ndufa11, Dnaaf10, Phpt1, Nubpl, Bcs1l, Tmem53, Myl12a, Fabp5, Micu1, Scfd2, Fhip1b, Spindoc,
Rps15, Tcp11l1, Ccdc92b, Sptlc2, Sec61a2, Emc6, Tcf7l1, Abi1, Fpgt, Smc1a, Tcp1, Snx5, Tbc1d7, Srgap3, Phtf1, Rab7a, Psmc3ip, Maea, Samd4b, Tmed8, Shprh, Cyb5d1, Rfng, Klhl8, Ptbp3,
Dnajc3, Mospd3, Ccdc71l, Ubfd1, Fbxl17l1, Wdr35, Pigl, Donson, Alg1, Antkmt, Ptms, Nptx2, Siral1, Slc39a14, Emc10, 2610008E11Rikl, Glrx5, Armcx3, Kat7, Smo, Mettl5, Arsa, Jun, Ntmt1, Arf3,
Safb, Churc1, Selenot, Adrm1, Tlcd3b, Arhgap19, Timm21, Ctnnd1, Dtymk, Myzap, Mob1a, Rangap1, Kcnip3, Arnt2, Pin1, Plk1, Kif1c, Ndufs4, Dhx37, Rfc3, Camk2d, Zfp410, Tmtc4, Edem2, Enc1,
Tpk1, Pdap1, Bak1, Slc25a16, Glyctk, Clasrp, Mrs2, Septin11, Iws1, Hunk, Atrx, Vta1, Ntrk3, Ndufb8, Sgta, Svop, Mtmr9, Epha7, Chtop, Tbc1d15, Zdhhc4, Xpot, Gapvd1, Map3k9, Nsg1,
Phyh, Ushbp1, Tnfaip1, Hist1h2af, Mdm4, Gipc1, Dbnl, Get3, Sec61b, Tepsin, Stmp1, Ddx56, Otulin, Flot1, Gtf3c5, Fam234b, Rad51ap1, Pus7, Zfp94, Fkbp4, Ankrd40, Derl2, Nup58, Cdc25c, Sfpq,
Nfx1, Kif24, Mettl6, Ttc7a, Amd1, Sall2, Dpy19l1, Glyr1, Parp3, Chek2, Ctr9, Atg101, Dlx2, Cenpt, Arf1, Prorp, Mysm1, Tmem97, Ptprn2, Sdhaf2, Rffl, Csk, Zfp689, Mks1, Hyal3,
Ints6l, Hif1a, Gtf3c4, Sec61g, Hsf2bp, Pimreg, Hsph1, Smndc1, Myg1, Tdg, Tonsl, Ro60, Ermard, Cript, Smyd5, Echdc1, Riok1, Ptpdc1, Cox11, Polr3c, Eif4enif1, Mcm9, Chmp1a, Xpr1, Spty2d1,
Nat14, Pkig, Kctd11, Mpi, Zdhhc7, Ctdnep1, Acp1, Tomm5, Enah, Zbtb9, Hcn3, Ndufaf3, Cabin1, Zfp354c, Mgat4a, Hltf, Srp14, Nrxn3, Tollip, Eif4e, Wrnip1, Vmp1, Snx4, Ppm1g, Tmem41a,
Dcp1b, Elof1, Prdx5, Xrn1, Golm2, Slc38a2, Tmem230, Utp14a, Slc27a4, Tor2a, Nit2, Atp1b2, Tmem43, Vopp1, Spryd3, Kif3b, Sap18-ps1, Sap130, Wee1, Arhgef7, Dnajc9, Eif4b, Oaz2, Kdm8, Srrd,
Stk25, Dip2a, Iars2, Fbxo46, Nudt18, Zkscan1, Pkm, Simc1, Hps3, Traf7, Creb1, Osgepl1, Elac2, Ngrn, Atp1a1, Alg2, Coa6, Cad, Cd9, Mok, Ubiad1, Kat6a, Rbm15, Ndc80, Pak1,
Pias4, Gnpat, Zmpste24, C8h15orf61, Nck1, Gne, Rtn4ip1, Tctn2, Ankmy2, Mcm6, Ckap2, Extl2, Tspyl4, Faap100, Kdelr2, Atp5f1a, Cpeb2, Fzd7, Gprc5b, Lmna, Cox8a, Tango2, Dpp7, Cfdp1, Hikeshi,
Zfp35, Rapgef6, Pea15, Rps8, Anapc7, Sms, Ube2n, Prr3, Slx1b, Lamp2, Mid1ip1, Ttll13, Mlf2, Zhx1, Ppcs, Cox7c, Dph2, Kank2, Tpx2, Etfa, Phaf1, Rps18, Vamp2, Mtus1, Lekr1,
Mrpl12, Erp29, Crim1, Pum1, Gtf2a1, Vim, Abtb3, Rad21, Yipf2, Pmpcb, Bysl, Mfsd2a, Kbtbd4, St6galnac4, Zw10, Upf2, Mrrf, Ppfia1, Tfam, Uba6, Dchs1, Hnrnpdl, Gdf11, Pebp1, Hsf2,
Vps39, Prkca, Mrps22, Abcb8, Zmat3, Sprtn, Baiap2, Uqcrh, Lmf2, E2f3, Acsl4, Wdr31, Prr36, Aga, Mdc1, Git2, Hbs1l, Fbxo30, Bloc1s3, Ppwd1, Usp22, Zfp110, Mpc1, Depdc1, Vcl,
Ppid, Wbp1l, C5h1orf122, Plpp5, Slc25a30, Plekhf2, Sumo1, Podxl, C7h8orf33, Grn, Efr3b, G4, Rpl41, Vcp, Ints10, Ier5, Abcd3, Elavl2, Eif6, Clpx, Qser1, Tma16, Rps3a, Metap2, Mfng,
Cwf19l2, Klhl2, Prpf40a, Taco1, Nars1, Mtg1, Med30, Minpp1, Abcd4, Cox4i1, Rgl1, Wdr73, Rbm3, Sin3b, Htatsf1, Orai1, Gnptg, C7h22orf23, Kidins220, Mest, Btg2, Dhx29, Psrc1, Gpatch11, Enkur,
Slit1, Armc2, Atp5mg, Tspan12, E2f6, Cnot1, Sgsm2, Bpnt1, Thumpd2, Sde2, Foxo4, Cyfip2, Trub1, Acvr2b, Spice1, Tbc1d10a, Srsf4, Vti1b, Rpl23a, Idh2, Naa12, Eci2, Kctd3, Sbf1, Mettl18,
Tiprl, Ostc, Sat2, Rbm22, E2f4, Srsf1, Bin3, Lrp6, Gnb1l, Kbtbd2, Clstn3, Atp5f1b, Glt8d1, Klhdc2, Crebzf, Impdh2, Dnaja2, Adk, Mfsd1, Lrrcc1, Gmcl1, Pcdh10, Hpdl, Zdhhc17, Ttc28,
Cul4a, Gtf2h5, Cdc25a, Med14, Rnf14, Dcbld2, Zic2, Ufsp2, Chchd4, Traip, Bnip3l, Irf2bp1, Arid5a, Vezt, Marcks, Rgs4, Tmem38b, Socs4, Stat2, Tbca, Ldah, Rab5if, Trim46, Adprh, Dhcr7,
Sbds, Polr3a, Rpusd4, Cct5, Ltbr, Mprip, Cdk10, Sapcd2, Elavl3, Inpp4a, Evc, Zc3h7b, Tbc1d13, Dhx8, Fbxw2, Atf6, Aldh3a2, Rwdd2a, Bdp1, Npepps, Lpcat3, Commd3, Vdac1, Gcdh, Trappc10,
Pole3, Ap2a1, Zfp653, Dpy30, Rnf166, Ap3d1, Rpl13, Cyria, Podxl2, Atxn7l2, Mtrf1, Sdhc, Tmem184c, Phrf1, Nomo1, Septin2, Cactin, Srcin1, Smc3, Arv1, Sft2d1, Poll, Itgav, Card19, Tmx3,
Atp5f1c, Fermt2, Hyal2, Kptn, Cask, Smad6, Ivd, Gtf2h4, Tti2, Thap6, Hid1, Pigb, Psmb5, Lap3, Pxmp2, Dyrk2, Orc3, Plxna3, Tkfc, Sarm1, Atp13a2, Lrrc61, Mterf4, Tbc1d8, Asb8,
St6galnac6, Scpep1, Trit1, Mdk, Coa7, Spcs2, Dnhd1, Tbk1, Tmem183a, Zfyve16, Pdxk, Kcnk2, Arsk, Opn3, Stxbp3, Rps6kb1, Rtn4, Mroh1, Ssmem1, Mphosph6, Abhd13, Ptgr2, Mettl3, Cox19, Adam17,
Riok2, Ndor1, Slc61a1, Ddhd2, Lsm10, Ttc17, Map3k13, Top3b, Exosc2, B3galnt1, Fam98a, Zscan2, Phkg2, Klf10, Amt, Phospho2, Ubr7, Ifngr1, Xkr5, Sil1, F8, Stx7, Lin37, Irak1bp1, Calr,
Rbm15b, Ctsb, Brca1, Rilp, Azin1, Kif1a, Nmnat1, Cfl1, Pigk, Tmem65, Armc6, Usp15, Rap2c, Ctu2, Psmd1, Map6d1, Hsdl2, Rab6a, Slc35a5, Ncapg2, Mrpl35, Mtf2, Dnajb6, Gtf3a, Zdhhc1,
Rnd1, Arl16, Atp6v1f, Med16, Zfpl, Eml6, Znfx1, Napb, Cyb561d2, Serp1, Ywhag, Pik3r3, Atp5mc1, Nipsnap2, Synj2bp, Gfod2, Snrpn, Wdr47, Entpd7, Rell1, Nav1, Dynlt3, Cycs, Imp3, Zfp691

Transcription factor: Hr (HR, lysine demethylase and nuclear receptor corepressor)
